Organism: Mus musculus
Source: Mouse Genome Informatics, Mammalian Phenotype annotations of single-gene genotypes

Genes whose perturbation gives this phenotype (8):
- Bcl3 (B cell leukemia/lymphoma 3): Bcl3<m3Btlr>/Bcl3<m3Btlr>
- Cd44 (CD44 antigen): Cd44<M1Btlr>/Cd44<M1Btlr>
- Elmo1 (engulfment and cell motility 1): Elmo1<m3Btlr>/Elmo1<m3Btlr>
- Il2rb (interleukin 2 receptor, beta chain): Il2rb<M3Btlr>/Il2rb<M3Btlr>
- Nckap1l (NCK associated protein 1 like): Nckap1l<m1Btlr>/Nckap1l<m1Btlr>
- Nlrp1a (NLR family, pyrin domain containing 1A): Nlrp1a<m1Btlr>/Nlrp1a<m1Btlr>
- Ptprc (protein tyrosine phosphatase receptor type C): Ptprc<m12Btlr>/Ptprc<m12Btlr>
- Stat2 (signal transducer and activator of transcription 2): Stat2<m1Btlr>/Stat2<m1Btlr>

Phenotype: decreased central memory CD8-positive, alpha-beta T cell number
reduced number of CD8-positive, alpha beta memory T cells with the phenotype CCR7-positive, CD127-positive, CD45RO-positive, and CD25-negative
Identifier: MP:0010848
Synonyms: decreased central CD8-positive, alpha-beta memory T cell number; decreased central CD8-positive, alpha-beta memory T lymphocyte number; decreased central CD8-positive, alpha-beta memory T-cell number; decreased central CD8-positive, alpha-beta memory T-lymphocyte number; decreased central memory CD8 positive, alpha-beta T cell number; decreased central memory CD8-positive, alpha-beta T lymphocyte number
Parent terms: is a decreased CD8-positive, alpha-beta memory T cell number; is a abnormal central memory CD8-positive, alpha-beta T cell number
